KCNK5 (Homo sapiens): relations recorded in curated interaction databases

KCNK5 interacts with ADIPOQ (IntAct/BioGRID) [PMID 32296183]; AGTRAP (IntAct/BioGRID) [PMID 32296183]; APP (BioGRID) [PMID 21244100, 21832049]; AQP1 (IntAct/BioGRID) [PMID 32296183]; ATP5PF (IntAct/BioGRID) [PMID 32296183]; BNIP2 (IntAct/BioGRID) [PMID 32296183]; CMTM5 (IntAct/BioGRID) [PMID 32296183]; COMT (IntAct/BioGRID) [PMID 32296183]; CYB5B (IntAct/BioGRID) [PMID 32296183]; FRAT1 (BioGRID) [PMID 21988832]; GJB2 (IntAct/BioGRID) [PMID 32296183]; IGFBP5 (IntAct/BioGRID) [PMID 32296183]; LHFPL5 (IntAct/BioGRID) [PMID 32296183]; MAN2B2 (IntAct/BioGRID) [PMID 32296183]; ORMDL3 (IntAct/BioGRID) [PMID 32296183]; SERBP1 (BioGRID) [PMID 16679534]; SLC66A2 (IntAct/BioGRID) [PMID 32296183]; SMCO4 (IntAct/BioGRID) [PMID 32296183]; STRIT1 (IntAct) [PMID 32296183]; TM4SF4 (IntAct/BioGRID) [PMID 32296183]; TMEM128 (IntAct/BioGRID) [PMID 32296183]; TMEM14A (IntAct/BioGRID) [PMID 32296183]; TMEM176A (IntAct/BioGRID) [PMID 32296183]; TMEM218 (IntAct/BioGRID) [PMID 32296183]; TMEM54 (IntAct/BioGRID) [PMID 32296183].
KCNK5 interacts with TMEM60 (IntAct/BioGRID) [PMID 32296183]; TNFRSF10C (IntAct/BioGRID) [PMID 32296183]; TOP3B (BioGRID) [PMID 35748872]; TSPAN33 (IntAct/BioGRID) [PMID 32296183]; VAMP3 (IntAct/BioGRID) [PMID 32296183]; VIRMA (BioGRID) [PMID 29507755]; YIPF6 (IntAct/BioGRID) [PMID 32296183]; YWHAZ (IntAct/BioGRID) [PMID 30021884].